Organism: Caenorhabditis elegans
Source: WormEnrichr library Coexpression Predicted GO Biological Process 2018
Set type: genes predicted for the term from their co-expression with genes already linked to it

Genes (117):
aap-1 acl-11 adm-4 algn-12 ani-2 aph-1 ate-1 B0041.5 bre-5 C24F3.2 C47E12.2 C49H3.4 C55B6.1 catp-8 ccnk-1 cdk-5 cdk-8 cec-3 cfap-20 cic-1 cids-2 cogc-2 cogc-5 cogc-6 cope-1
cpna-3 ctf-8 cup-15 cyb-2.2 D1054.1 dhhc-3 dvc-1 edc-3 elo-4 exo-1 F11A10.6 F13H10.3 F52C6.3 fan-1 fbf-1 fbxl-2 fem-3 gen-1 ggtb-1 gna-2 got-2.1 gphr-1 gro-1 gut-2 hyls-1
imp-1 imp-3 inx-14 ire-1 lag-1 madf-8 mans-4 mel-26 mes-6 mex-6 mom-2 mtg-1 mtm-1 mutd-1 nepr-1 nfyc-1 nop-1 npp-22 nrde-1 nstp-10 ntp-1 nuaf-7 ostb-1 patr-1 pelo-1
pen-2 pgs-1 pir-1 pir-2 polk-1 popl-7 pst-2 ptr-2 R05G6.5 rad-8 rfk-1 rfth-1 skpt-1 smu-1 sna-1 snpc-1.1 spn-4 spsb-2 sqv-7 sws-1 swt-4 syx-16 szy-4 T12C9.7 tbg-1
tbp-1 thk-1 tpk-1 trm-1 trpp-6 tut-2 ubc-7 unc-69 usp-46 vps-25 vps-51 wapl-1 wht-2 Y55F3AM.9 Y73B6BL.29 ztf-3 ztf-8

Gene set: GPI anchor metabolic process (GO:0006505)
